# 3'-5' exonuclease activity (GO:0008408)

Organism: Saccharomyces cerevisiae
Source: YeastEnrichr library GO Molecular Function 2018
Set type: genes annotated to a Gene Ontology molecular function

Genes (18):
CCR4, DDC1, DIS3, DSS1, MIP1, MRE11, POL3, POP2, RAD50, REX2, REX3, REX4, RNH70, RRP6, SSD1, SUV3, USB1, YBL055C
